Organism: Saccharomyces cerevisiae S288C
Source: Gene Ontology annotations
Aspect: molecular function
Evidence codes: IDA direct assay; ISS sequence or structural similarity

Genes annotated directly (2):
- MAL11 (alpha-glucoside permease): enables, IDA PMID:12702465
- MAL31 (maltose permease): enables, ISS PMID:18179544

GO term: alpha-glucoside:proton symporter activity
Enables the transfer of a solute or solutes from one side of a membrane to the other according to the reaction: alpha-glucoside(out) + H+(out) = alpha-glucoside(in) + H+(in). Alpha-glucosides include trehalose, maltose, turanose, isomaltose, alpha-methylglucoside, maltotriose, palatinose, trehalose and melezitose.
Identifier: GO:0005352
Synonyms: alpha-glucoside:hydrogen symporter activity; general alpha-glucoside:hydrogen symporter activity; general alpha-glucoside:proton symporter activity
Parent terms: is a alpha-glucoside transmembrane transporter activity; is a solute:proton symporter activity
